Gene list: INTS6
Species: Homo sapiens
Database: Harmonizome dataset NURSA Protein-Protein Interactions
Description: integrator complex subunit 6. DEAD box proteins, characterized by the conserved motif Asp-Glu-Ala-Asp (DEAD), are putative RNA helicases. The protein encoded by this gene is a DEAD box protein that is part of a complex that interacts with the C-terminus of RNA polymerase II and is involved in 3' end processing of snRNAs. In addition, this gene is a candidate tumor suppressor and is located in the critical region of loss of heterozygosity (LOH). Multiple transcript variants encoding different isoforms have been found for this gene. [provided by RefSeq, Apr 2015] (NCBI Entrez Gene Database, 26512)
Link: http://www.ncbi.nlm.nih.gov/gene/26512
Set type: interacting protein
Association: protein-protein associations by co-occurrence of proteins in complexes recovered using IP-MS
Measurement: protein complex by immuno-precipitation followed by mass spectrometry

Genes (5):
INTS7, PPP2CB, INTS3, INTS5, INTS1
